pyruvate kinase activity
Sus scrofa, Gene Ontology annotations

Catalysis of the reaction: ADP + H+ + phosphoenolpyruvate = ATP + pyruvate.

Identifier: GO:0004743
Parent terms: is a phosphotransferase activity, alcohol group as acceptor
Aspect: molecular function
Evidence codes: IBA biological aspect of ancestor; IEA electronic annotation

Genes annotated directly (2):
- PKM (pyruvate kinase M1/2): enables, IEA; IBA
- PKLR (pyruvate kinase L/R): enables, IEA; IBA
